Organism: Homo sapiens
Source: Probes & Drugs

Targets (5):
- KMT2A (lysine methyltransferase 2A): biochemical pActivity 4.4
- MEN1 (menin 1): biochemical pActivity 4.4
- NPC1 (NPC intracellular cholesterol transporter 1): biochemical pActivity 6.1
- RAB9A (RAB9A, member RAS oncogene family): biochemical pActivity 5.9
- RXFP1 (relaxin family peptide receptor 1): biochemical pActivity 4.65

Compound: WAY-312781
